Organism: Drosophila melanogaster
Source: Gene Ontology annotations
Aspect: biological process
Evidence codes: IBA biological aspect of ancestor; IC inferred by curator; IDA direct assay; IEP expression pattern; IGI genetic interaction; ISM sequence model; ISS sequence or structural similarity

Genes annotated directly (4):
- aralar1 (aralar1): involved in, IGI with Cyfip PMID:32200800
- Gat (GABA transporter): involved in, ISM PMID:16916974
- VGAT (Vesicular GABA Transporter): involved in, IEP PMID:20435823; ISS; IBA
- mah (mahogany): involved in, IC

Shown not to apply (1):
- aralar1 : involved in, IDA PMID:38945283

Further genes annotated to more specific terms (1):
- rogdi (rogdi)

GO term: gamma-aminobutyric acid transport
The directed movement of gamma-aminobutyric acid (GABA, 4-aminobutyrate), an amino acid which acts as a neurotransmitter in some organisms, into, out of or within a cell, or between cells, by means of some agent such as a transporter or pore.
Identifier: GO:0015812
Synonyms: 4-aminobutanoate transport; 4-aminobutyrate transport; GABA transport
Parent terms: is a amino acid transport; is a carboxylic acid transport; is a nitrogen compound transport
Child terms with annotated genes: gamma-aminobutyric acid secretion (1)
